Gene set: anticipation
Species: Homo sapiens
Database: Harmonizome dataset GeneRIF Biological Term Annotations
Set type: biological term
Association: gene-biological term associations from literature-supported statements describing functions of genes
Measurement: association by literature curation

Genes (14):
- BDNF (brain derived neurotrophic factor)
- PDYN (prodynorphin)
- HFE (homeostatic iron regulator)
- BRCA1 (BRCA1 DNA repair associated)
- SLC6A3 (solute carrier family 6 member 3)
- TP53 (tumor protein p53)
- BRCA2 (BRCA2 DNA repair associated)
- HMOX1 (heme oxygenase 1)
- BMPR2 (bone morphogenetic protein receptor type 2)
- CACNA1A (calcium voltage-gated channel subunit alpha1 A)
- TBP (TATA-box binding protein)
- TERC (telomerase RNA component)
- MSH2 (mutS homolog 2)
- SOD1 (superoxide dismutase 1)
